microRNA set: myo-inositol import across plasma membrane (GO:1904679)
Species: Homo sapiens
Database: miEAA, GO Annotations indirect mature

microRNAs (68):
hsa-miR-548aq-5p hsa-miR-335-5p hsa-miR-93-5p hsa-miR-1252-5p hsa-miR-548i hsa-miR-548ba hsa-miR-548ah-5p hsa-miR-548a-5p hsa-miR-6739-5p hsa-miR-3908 hsa-miR-4796-3p hsa-miR-4496 hsa-miR-519d-3p hsa-miR-548y hsa-miR-526b-3p hsa-miR-548ak hsa-miR-5697 hsa-miR-559 hsa-miR-20b-5p hsa-miR-548ay-5p hsa-miR-106b-5p hsa-miR-183-5p hsa-miR-548ab hsa-miR-4703-5p hsa-miR-4311
hsa-miR-548j-5p hsa-miR-3609 hsa-miR-548w hsa-miR-548h-5p hsa-miR-548ap-5p hsa-miR-130b-3p hsa-miR-548m hsa-miR-8066 hsa-miR-4766-3p hsa-miR-548as-5p hsa-miR-26b-5p hsa-miR-548c-5p hsa-miR-519a-3p hsa-miR-548d-5p hsa-miR-20a-5p hsa-miR-519b-3p hsa-miR-6715a-3p hsa-miR-519c-3p hsa-miR-106a-5p hsa-miR-3148 hsa-miR-3942-5p hsa-miR-548ae-5p hsa-miR-1297 hsa-miR-4465 hsa-miR-128-3p
hsa-miR-548ar-5p hsa-miR-570-5p hsa-miR-548ag hsa-miR-548b-5p hsa-miR-6715b-3p hsa-miR-877-3p hsa-miR-548bb-5p hsa-miR-3611 hsa-miR-548o-5p hsa-miR-548au-5p hsa-miR-7-5p hsa-miR-548ai hsa-miR-548n hsa-miR-26a-5p hsa-miR-21-5p hsa-miR-17-5p hsa-miR-548am-5p hsa-miR-548ad-5p
